Organism: Gallus gallus
Source: miEAA, miRTarBase mature

microRNAs (1):
gga-miR-2131-5p

microRNA set: MED1
